GO term: glyoxylate catabolic process
Species: Arabidopsis thaliana
Database: Gene Ontology annotations
Description: The chemical reactions and pathways resulting in the breakdown of glyoxylate, the anion of glyoxylic acid, HOC-COOH.
Identifier: GO:0009436
Synonyms: glyoxylate breakdown; glyoxylate catabolism; glyoxylate degradation
Parent terms: is a aldehyde catabolic process; is a glyoxylate metabolic process; is a monocarboxylic acid catabolic process
Aspect: biological process
Evidence codes: IBA biological aspect of ancestor

Genes annotated directly (2):
- AGT (alanine:glyoxylate aminotransferase): involved in, IBA
- AGT2 (alanine:glyoxylate aminotransferase 2): involved in, IBA
